# ZNF675 human tf ARCHS4 coexpression

Organism: Homo sapiens
Source: Enrichr library ARCHS4 TFs Coexp
Set type: genes whose expression correlates most with the named gene across public RNA-seq samples
Resource: http://amp.pharm.mssm.edu/archs4

Genes (299):
ABCA9, ABCB9, ABHD18, ABRAXAS1, AC008072.1, AC073065.3, AC156455.2, ACBD7, ACOT11, ADAM32, ADAMTSL3, AEBP2, AKR1B15, AL023806.1, ALG11, ANKLE1, AP4S1, ARHGAP28, ARL17B, ASB3, ASB4, ASPA, ASTN2, ATP1A4, ATP6V0A2,
ATXN3, C12orf76, C17orf75, C1orf167, C2CD3, C2orf81, C2orf92, C4orf36, C5AR2, C9orf85, CA5A, CABP4, CAPS2, CATSPERB, CCDC122, CCDC125, CCDC144A, CCDC150, CCDC169, CCDC30, CCDC38, CDKL5, CFAP69, CFAP92, CFAP97D1,
CHD9, CLN5, CMB9-22P13.1, CNKSR3, COX18, CROCCP3, CRYBB2P1, CTB-134H23.3, CTC-281F24.3, CTD-2521M24.4, CTD-2542C24.2, CYB5R5, CYP46A1, CYSLTR1, DELEC1, DISP2, DLEU1, DNA2, DOCK8-AS1, DYNAP, EFCAB11, EFCAB12, EFCAB3, EFCAB5, EFCAB6,
EPB41L4A, EPC1, EPPIN, ETNK1, F2RL3, FAAP24, FAM221A, FAM228B, FAM241A, FAR2P1, FBXL18, FBXL20, FBXO15, FER, FER1L5, FGF13, FOXL2NB, FRK, FSIP2, FTO, GADL1, GALR1, GEMIN6, GLB1L3, GLIPR1L2,
GOSR1, GPR137C, GPR82, GSTO2, GTF2IP7, GTF2IRD2, GYG2P1, HCAR1, HELB, HERC2P5, HERC2P8, HLA-L, HNRNPA1P54, HTN1, HTRA4, HYKK, IGFL4, INO80C, INTU, IZUMO2, KCNJ5, KCNK6, KCNV1, KIAA1328, KIF18A,
KIF6, KIR3DX1, KLF8, LASP1NB, LDHAL6CP, LHFPL5, LINC02898, LRRC57, LRRC74B, LYPD5, LYRM4, MAS1, MCF2L2, MDM4, METTL21A, METTL2B, MGAT4C, MIPOL1, MMS22L, MORC4, MPLKIP, MPV17L, MTCO1P25, MTRFR, MYCBPAP,
MYLK3, N4BP2L2, NMNAT1, NOL9, NOPCHAP1, NPFFR1, NUGGC, NXNL2, ODF2L, OLA1P3, OPHN1, OR11A1, OR7D2, OR7E94P, ORC4, ORC6, P2RX5-TAX1BP3, PARP15, PCBD2, PCDHA4, PCDHB1, PDCD6IPP2, PDE4C, PEX26, PKD1L2,
POLN, POTEC, PPIP5K2, PPP5D1P, PRDM7, PSPN, RASEF, REXO1L1P, RP11-111M22.2, RP11-153I24.5, RP11-153M7.3, RP11-208P4.1, RP11-286N22.8, RP11-307A17.2, RP11-386I23.1, RP11-390M11.1, RP11-455G16.1, RP11-484L7.2, RP11-507M3.1, RP11-536C10.3, RP11-551L14.4, RP11-586D19.1, RP11-749H20.3, RP11-74M13.4, RP5-1000K24.2,
RPAP2, RPS6KA5, S100PBP, SCAND2P, SEPTIN7P2, SFT2D2, SFXN2, SHISA9, SLC14A2, SLC22A25, SLC25A16, SLC25A53, SLC35E3, SLC52A1, SLC60A2, SLC9A4, SLFN12L, SOX11, SPATA33, SPATA6L, SPC25, SPRYD4, SSTR2, STK33, SUZ12P1,
TCAF2, TERB1, TEX9, TIGD1, TLCD2, TMC2, TMEM116, TMEM182, TMEM192, TMEM212, TMEM213, TMEM68, TOGARAM2, TPH2, TPTE2P2, TRAPPC3L, TRIM73, TRMT9B, TSLIG3C, TSPAN10, TTC7B, TVP23C, USHBP1, WDPCP, WHAMMP3,
WTIP, XKR9, YWHAQP5, ZBTB25, ZBTB8A, ZBTB8B, ZC3H11D, ZNF101, ZNF200, ZNF26, ZNF273, ZNF283, ZNF320, ZNF333, ZNF347, ZNF37A, ZNF37BP, ZNF382, ZNF383, ZNF431, ZNF445, ZNF470, ZNF471, ZNF506, ZNF527,
ZNF554, ZNF556, ZNF562, ZNF665, ZNF667, ZNF670-ZNF695, ZNF7, ZNF70, ZNF713, ZNF714, ZNF716, ZNF726, ZNF766, ZNF774, ZNF788P, ZNF791, ZNF793, ZNF8, ZNF814, ZNF829, ZNF850, ZNF891, ZNF969P, ZNF99
